Set: Papule
Species: Homo sapiens
Database: Enrichr library DisGeNET
Set type: genes associated with a disease
Resource: https://www.disgenet.org

Genes (62):
- STAT4 (signal transducer and activator of transcription 4)
- C4A (complement C4A (Chido/Rodgers blood group))
- AQP5 (aquaporin 5)
- SDHD (succinate dehydrogenase complex subunit D)
- NLRC4 (NLR family CARD domain containing 4)
- HLA-DPB1 (major histocompatibility complex, class II, DP beta 1)
- PRTN3 (proteinase 3)
- TRAF3IP2 (TRAF3 interacting protein 2)
- UBAC2 (UBA domain containing 2)
- COL7A1 (collagen type VII alpha 1 chain)
- CYLD (CYLD lysine 63 deubiquitinase)
- HLA-B (major histocompatibility complex, class I, B)
- BRAF (B-Raf proto-oncogene, serine/threonine kinase)
- FLCN (folliculin)
- SEC23B (SEC23 homolog B, COPII component)
- IL12A-AS1 (IL12A antisense RNA 1)
- IL12A (interleukin 12A)
- TLR4 (toll like receptor 4)
- CARD14 (caspase recruitment domain family member 14)
- ABCC6 (ATP binding cassette subfamily C member 6)
- ERCC4 (ERCC excision repair 4, endonuclease catalytic subunit)
- MVK (mevalonate kinase)
- PIK3CA (phosphatidylinositol-4,5-bisphosphate 3-kinase catalytic subunit alpha)
- ELOVL4 (ELOVL fatty acid elongase 4)
- NLRP3 (NLR family pyrin domain containing 3)
- IL17RC (interleukin 17 receptor C)
- SDHB (succinate dehydrogenase complex iron sulfur subunit B)
- CCR1 (C-C motif chemokine receptor 1)
- KLLN (killin, p53 regulated DNA replication inhibitor)
- MBTPS2 (membrane bound transcription factor peptidase, site 2)
- KLRC4 (killer cell lectin like receptor C4)
- MEFV (MEFV innate immunity regulator, pyrin)
- PTPN22 (protein tyrosine phosphatase non-receptor type 22)
- IL10 (interleukin 10)
- TSC1 (TSC complex subunit 1)
- EGFR (epidermal growth factor receptor)
- CTLA4 (cytotoxic T-lymphocyte associated protein 4)
- TMC8 (transmembrane channel like 8)
- LPIN2 (lipin 2)
- FAS (Fas cell surface death receptor)
- SDHC (succinate dehydrogenase complex subunit C)
- PLEC (plectin)
- PTEN (phosphatase and tensin homolog)
- LEMD3 (LEM domain containing 3)
- CLEC7A (C-type lectin domain containing 7A)
- SLC17A9 (solute carrier family 17 member 9)
- NAGA (alpha-N-acetylgalactosaminidase)
- ECM1 (extracellular matrix protein 1)
- ANTXR2 (ANTXR cell adhesion molecule 2)
- GGCX (gamma-glutamyl carboxylase)
- TMC6 (transmembrane channel like 6)
- IL17RA (interleukin 17 receptor A)
- GNAQ (G protein subunit alpha q)
- TSC2 (TSC complex subunit 2)
- IL17F (interleukin 17F)
- STAT3 (signal transducer and activator of transcription 3)
- NOD2 (nucleotide binding oligomerization domain containing 2)
- PEPD (peptidase D)
- AKT1 (AKT serine/threonine kinase 1)
- FERMT1 (FERM domain containing kindlin 1)
- ERAP1 (endoplasmic reticulum aminopeptidase 1)
- IL23R (interleukin 23 receptor)
